# resistance to chemicals: decreased (2,3,5-triphenyltetrazolium chloride)

Organism: Saccharomyces cerevisiae S288C
Source: Saccharomyces Genome Database phenotype annotations

Genes whose perturbation gives this phenotype (2):
- VMR1 (putative ATP-binding cassette multidrug transporter VMR1): null, classical genetics PMID:20846144
- PDR5 (ATP-binding cassette multidrug transporter PDR5): reduction of function, classical genetics PMID:24333836

Parent terms: is a resistance to chemicals: decreased
